# amelogenesis imperfecta type 1A

Organism: Rattus norvegicus
Source: Rat Genome Database disease ontology annotations
Evidence codes: ISO sequence orthology

An amelogenesis imperfecta that has material basis in heterozygous mutation in the beta-3 laminin gene (LAMB3) on chromosome 1q32.

Genes annotated directly (2):
- Col17a1 (collagen type XVII alpha 1 chain): ISO from ClinVar PMID:16473856
- Lamb3 (laminin subunit beta 3): ISO from CTD; ISO from OMIM; ISO from ClinVar PMID:10577906

Identifier: DOID:0110054
Synonyms: AI1A; AMELOGENESIS IMPERFECTA, HYPOPLASTIC TYPE IA; amelogenesis imperfecta, local hypoplastic form; AMELOGENESIS IMPERFECTA, TYPE IA; generalized microdontia; Hypoplastic type amelogenesis imperfecta
Parent terms: is a autosomal dominant disease; is a amelogenesis imperfecta
